Organism: Homo sapiens
Source: Harmonizome dataset PFOCR Pathway Figure Associations 2023
Set type: pathway

Genes (7):
CCND1, DUSP1, DUSP4, DUSP6, DUSP8, GRB2, MTOR

Gene list: PMC3001953__F2
EGFR-mutated lung cancer: a paradigm of molecular oncology (Pathway Figure Optical Character Recognition, )
Study: PMC3001953
Link: https://pfocr.wikipathways.org/figures/PMC3001953__F2.html
